Organism: Homo sapiens
Source: singleCellBase
Tissue: Lung

Markers, PMID 31033233 (33):
- ADARB1 (adenosine deaminase RNA specific B1)
- AF107846
- AL080130
- ATL2 (atlastin GTPase 2)
- BCL2 (BCL2 apoptosis regulator)
- CDC5L (cell division cycle 5 like)
- FGF18 (fibroblast growth factor 18)
- FUT5 (fucosyltransferase 5)
- FZR1 (fizzy and cell division cycle 20 related 1)
- GAGE2A (G antigen 2A)
- LDB3 (LIM domain binding 3)
- LOC643313
- LOC730096
- MAPRE3 (microtubule associated protein RP/EB family member 3)
- MCM3AP (minichromosome maintenance complex component 3 associated protein)
- MRC2 (mannose receptor C-type 2)
- NM_017616
- PDLIM4 (PDZ and LIM domain 4)
- PPP4R3A (protein phosphatase 4 regulatory subunit 3A)
- PRX (periaxin)
- PSMD4 (proteasome 26S subunit ubiquitin receptor, non-ATPase 4)
- RP5-886K2.1
- SGMS1 (sphingomyelin synthase 1)
- SLC30A5 (solute carrier family 30 member 5)
- SPN (sialophorin)
- TBXA2R (thromboxane A2 receptor)
- TCTN2 (tectonic family member 2)
- TRPV6 (transient receptor potential cation channel subfamily V member 6)
- XCL1 (X-C motif chemokine ligand 1)
- XCL2 (X-C motif chemokine ligand 2)
- ZNF205 (zinc finger protein 205)
- ZNF528 (zinc finger protein 528)
- ZNF747 (zinc finger protein 747)

Markers, PMID 31221805 (2):
- GNLY (granulysin)
- NKG7 (natural killer cell granule protein 7)

Markers, PMID 31405848 (1):
- NKG7 (natural killer cell granule protein 7)

Markers, PMID 31892341 (3):
NCAM1 CD160 NCR1

Markers, PMID 32042191 (4):
- GNLY (granulysin)
- NCR3 (natural cytotoxicity triggering receptor 3)
- KLRD1 (killer cell lectin like receptor D1)
- NKG7 (natural killer cell granule protein 7)

Markers, PMID 29988129 (6):
KLRD1, FGFBP2, KLRF1, NKG7, PRF1, SPON2

Markers, PMID 32385277 (4):
- GNLY (granulysin)
- KLRD1 (killer cell lectin like receptor D1)
- NCAM1 (neural cell adhesion molecule 1)
- NKG7 (natural killer cell granule protein 7)

Markers, PMID 32398875 (7):
- KLRC1 (killer cell lectin like receptor C1)
- KLRD1 (killer cell lectin like receptor D1)
- XCL1 (X-C motif chemokine ligand 1)
- KLRF1 (killer cell lectin like receptor F1)
- NKG7 (natural killer cell granule protein 7)
- GZMB (granzyme B)
- EOMES (eomesodermin)

Markers, PMID 32479746 (1):
NCAM1

Cell type: Natural killer (NK) cells, Lung
Papers: Dissecting intratumoral myeloid cell plasticity by single cell RNA-seq | Proliferating SPP1/MERTK-expressing macrophages in idiopathic pulmonary fibrosis | Single-cell analysis reveals fibroblast heterogeneity and myofibroblasts in systemic sclerosis-associated interstitial lung disease | scRNA-seq assessment of the Human lung, spleen, and esophagus tissue stability after cold preservation | Regenerative lineages and immune-mediated pruning in lung cancer metastasis
